Transcription factor: lsl-1 (C2H2-type domain-containing protein)
Species: Caenorhabditis elegans
Database: TFLink, small- and large-scale evidence

Targets (387):
aakg-1, aass-1, acdh-13, acl-8, acs-19, ada-2, adal-1, afmd-2, agt-2, alg-5, algn-13, algn-5, algn-6, ani-1, ani-3, anmt-1, apb-1, apd-3, aqp-9, ari-1.1, ari-1.4, arid-1, arp-11, arrd-13, asfl-1,
aspm-1, atfs-1, atg-4.1, atp-1, atp-3, attf-3, attf-6, bath-19, bath-24, bath-28, bath-29, bath-30, bath-44, bath-7, bckd-1A, bir-1, brc-1, cash-1, cct-8, ccz-1, cdd-2, ced-9, ceh-100, cep-1, cept-2,
chaf-2, chk-2, chst-1, cids-2, cin-4, clec-169, cogc-2, cogc-3, coh-4, col-72, copd-1, copz-1, cosa-1, cox-16, cox-5B, cox-6C, cpb-3, cpg-1, cpn-1, cpna-3, cpsf-1, cpt-2, crh-1, crh-2, cul-4,
cup-14, cup-5, cyb-2.1, cyb-2.2, cyn-4, cyp-43A1, daf-16, dcaf-1, ddx-15, dhs-8, dnj-1, dnj-16, dnj-20, dnj-9, dot-1.1, dph-2, dpy-26, drr-2, dsb-2, duo-1, ears-2, ech-4, eel-1, efl-1, eftu-2,
egg-4, egg-5, egg-6, eif-3.H, ell-1, enpl-1, ept-1, erh-1, eri-9, exl-1, fahd-1, fbxa-106, fbxa-108, fbxa-210, fbxa-90, fbxb-85, fbxc-43, fbxc-44, fbxc-45, fil-1, flh-1, fli-1, fog-1, frm-1, ftr-1,
fubl-4, fust-1, gcna-1, gcy-33, gcy-35, gei-14, gex-3, gkow-1, gld-2, gld-3, glh-2, glh-4, gln-5, gln-6, gmn-1, gon-4, gpap-1, gpd-4, gpr-1, gpr-2, grld-1, gst-27, haf-3, haf-9, hcp-4,
hcp-6, hecw-1, hex-3, him-19, his-1, his-3, hmgs-1, hmp-1, hpo-29, hpr-9, hrdl-1, hrpf-1, hsp-60, hxk-3, icln-1, ile-2, imb-1, imp-2, inx-7, ivph-3, jhdm-1, jmjd-4, kbp-4, kdin-1, klp-18,
knl-1, knl-3, lab-1, larp-5, let-630, lex-1, lgg-3, lin-3, lin-53, lin-7, lin-8, lpd-9, lr, lron-10, lsl-1, maa-1, madf-6, maph-1.2, mat-1, math-1, math-31, mbd-2, mcm-10, mcm-6, mcrs-1,
mdt-19, mec-6, memb-2, mes-2, mesp-1, mev-1, mex-3, mex-6, mics-1, mig-22, mig-39, mog-4, mom-4, mop-25.3, mpc-1, mrpl-12, mrpl-15, mrpl-23, mrpl-35, mrpl-40, mrps-28, mrt-1, mtm-1, mtr-4, mtss-1,
nifk-1, nlp-36, nos-3, npp-15, npp-20, npp-8, nra-2, ntl-11, ntl-2.1, nyn-1, oef-1, oma-2, otub-2, par-2, pars-1, pash-1, pcaf-1, pcrg-1, pde-12, pdxk-1, pes-9, pfd-1, pgk-1, pgl-2, phip-1,
pid-5, pie-1, pld-1, plrg-1, pmp-3, pnc-1, polk-1, pph-4.1, ppm-1.H, ppm-2, ppw-1, pqn-71, prde-1, prp-31, psr-1, puf-3, puf-6, puf-7, pus-1, rab-18, rab-8, ral-1, ran-4, rbc-2, rbg-2,
rbmx-2, reps-1, rfc-1, rfp-1, rgr-1, rgs-5, rme-1, rme-2, rnh-1.2, rnp-8, rnr-1, rocf-1, rom-4, rpa-4, rpb-7, rpl-24, rpl-3, rpl-34, rpn-6.2, rps-10, rsp-6, rsr-1, sam-4, sas-4, sas-6,
sas-7, scav-3, scc-2, scm-1, sdhd-1, sec-61.B, set-16, set-17, set-22, set-26, set-4, sgo-1, sin-3, skih-2, skpt-1, slc-25A32, sld-2, smc-3, smc-5, smcr-8, smg-1, smi-1, sms-1, sms-3, smu-2,
smz-1, sna-2, snpc-3.1, snpc-3.2, sod-2, spat-1, spcs-3, spe-44, spe-48, spsb-2, sqv-8, sre-1, sre-23, sri-5, srw-90, such-1, sup-35, swsn-3, syf-1, syf-2, syp-1, syp-2, sys-1, tac-1, taf-12,
tag-280, tag-281, tag-65, tcer-1, tdc-1, teg-1, tmed-1, trap-1, trap-2, trap-3, trcs-1, ttr-53, twk-5, txbp-3, ubh-4, ubr-5, ucr-1, ugt-40, ulp-5, unc-101, unc-11, unc-16, unc-33, ung-1, usp-48,
vha-7, vha-8, viln-1, wago-1, wht-2, xpf-1, zhp-3, ztf-17, ztf-3, ztf-7, zwl-1, zyg-1
